regulation of mitotic metaphase/anaphase transition
Schizosaccharomyces pombe, Gene Ontology annotations

Any process that modulates the frequency, rate or extent of the cell cycle process in which a cell progresses from metaphase to anaphase during mitosis, triggered by the activation of the anaphase promoting complex by Cdc20/Sleepy homolog which results in the degradation of Securin.

Identifier: GO:0030071
Parent terms: is a regulation of mitotic cell cycle phase transition; is a regulation of metaphase/anaphase transition of cell cycle
Regulates: regulates metaphase/anaphase transition of mitotic cell cycle
Child terms with annotated genes: negative regulation of mitotic metaphase/anaphase transition (13); positive regulation of mitotic metaphase/anaphase transition (19); regulation of mitotic cell cycle spindle assembly checkpoint (10)
Aspect: biological process
Evidence codes: IBA biological aspect of ancestor; IEA electronic annotation

Genes annotated directly (2):
- sds23 (protein sds23): involved in, IEA
- ubc11 (ubiquitin-conjugating enzyme E2-C Ubc11): involved in, IBA

Further genes annotated to more specific terms (28):
apc11 apc5 ark1 bub1 bub3 cdc2 cek1 cut23 cut9 dis2 dma1 dnt1 hhp2 klp5 klp6 mad1 mad2 mad3 mph1 par1 par2 plo1 sds22 skp1 slp1
spc7 SPOM_SPAC6B12.13 ubc4
